Organism: Danio rerio
Source: Alliance of Genome Resources curated wild-type expression
Aspect: zebrafish anatomy

Genes expressed here (3):
- pglyrp2 (peptidoglycan recognition protein 2): (Adult, immunohistochemistry) PMID:17892854
- pglyrp5 (peptidoglycan recognition protein 5): (Adult, immunohistochemistry) PMID:17892854
- pglyrp6 (peptidoglycan recognition protein 6): (Adult, RNA in situ) PMID:17892854; (Adult, immunohistochemistry) PMID:17892854

Structure: gut absorptive cell
Cell of the intestinal epithelium with a brush border made up of many parallel packed microvilli; associated with absorption, particularly of macromolecules.
Identifier: ZFA:0009289
Synonyms: gut absorptive cells
Parent terms: is a anatomical entity; is a absorptive cell; part of gut
